# DPF3 (double PHD fingers 3)

Organism: Homo sapiens
Source: ChEA3 tissue library, colon
Content: genes co-expressed with the factor in samples of this tissue

Co-expressed genes (300):
NXPE1, TTLL6, NXPE4, NR3C2, RP11-255H23.2, NHSL1, NXPE2, TAOK3, PDSS2, NGEF, CRACR2A, CCDC112, ANKS4B, ENTPD5, DNAI4, ZNRF2, AP3S2, ANO7, PIGR, DCAF6, DOP1A, GPR160, ZBTB7C, RDH5, GRHL2,
SEMA6A, OXNAD1, ZFP3, AVPI1, SUCLG1, NDUFA10, GPR39, CA12, TMEM171, MAP2K6, OTUD7A, FUT6, C9orf152, ATOH1, TDRD7, PPARGC1A, ITM2C, GAL3ST2, SQOR, COG1, STAM2, PRR15L, ZNF606, FAM177A1, DIP2C-AS1,
CAPN13, GANC, CKMT1B, ZNF414, GALNT8, ZNF682, SIDT1, CPT2, TRIM3, PLPP6, B3GNT8, RNLS, TMEM72, ALDH2, CEACAM7, CRB3, CAAP1, CBLC, PTGDR, PLPBP, MTRES1, RNPC3, PIP5K1B, HOXA3, NSUN7,
PCTP, ATP23, NIPAL1, USP30, C1orf210, ADH1C, PRPF18, NUDT16L2P, CARMIL1, C8orf82, TTC38, DSCAML1, BCL2L14, SNORC, FAM3D, CASP6, ANKDD1B, FRMD1, PROM1, KLF5, MARCHF3, UGDH, ABHD11, MAP1LC3A, RMDN2,
RP4-613B23.5, CCL28, RAB40B, PHGR1, AIFM3, ZNF69, CHMP6, SPIB, TMC4, LXN, CEACAM1, RNF5, SGSM3, HSBP1L1, PGCKA1, SLC51B, AC104532.2, MPC1, ZDHHC13, RSBN1L, PHF7, RP11-77K12.1, GPR35, CES3, TCEA3,
FAM120AOS, FSAF1, ADTRP, USP53, TMPRSS4, SMIM19, RPH3AL, PKN2, TMEM238L, GOLGA5, RNASE1, CDK2AP2, TMEM98, DGLUCY, BCL10, RP11-244H3.4, CCL15-CCL14, WASL, NPHP3-ACAD11, GATA6, SMAP1, COX5B, GALT, STPG1, BIN3,
CTD-2105E13.6, BOLA3, BTBD3, REEP4, CASZ1, AC011513.3, IP6K2, RP11-20I23.3, NBR2, FDX1, SIRAL1, NDUFA12, GLYCTK, DHRS4L2, SIRT7, CDC14A, RBKS, AUP1, MOGAT2, PDLIM1, TMEM143, COMMD3-BMI1, SYNJ2BP-COX16, TRIP4, CYP39A1,
CNKSR1, ZCCHC10, AKR7L, AC009014.3, FH, STARD5, B3GNT6, VWA5A, ATAT1, GLOD5, KIF16B, ETFDH, RAB32, CXCL14, RP11-80H5.5, DNAJC15, TAPBP, NDUFB1, GSS, ABHD14B, CCDC159, ISX, DHRS4, LRRC26, LAMTOR1,
SURF6, MGST1, LIMA1, TMED5, ANKMY1, TBC1D10A, RETREG3, ATP6V0D1, IL10RB, BBS1, FKBP1B, NVL, DND1P1, C14orf119, PRSS3, LGALS3, PROM2, F8A3, GOLGA7, SCAMP2, SPA17, PPDPF, MCEE, CUX1, ACOT13,
ACTR3C, ABCC11, STAMBPL1, TENT2, H2AJ, FOXD2, NDUFA7, BORCS8-MEF2B, MKRN1, FARS2, RXFP4, LINS1, DEGS2, ZNF254, SHD, ZNF226, ATG5, FGD4, ACADM, RHBDL2, BROX, ALDH6A1, TMEM176A, NDUFB6, BTD,
FAM162A, RNF146, BRME1, MANSC1, GPR15LG, ZNF577, EIF4EBP3, SLC35A4, RAB2A, TAPBPL, PKP2, SYAP1, COMMD7, DNAJC17, FABP5, ECD, RP11-849H4.2, C6orf136, OGDH, FHIP1B, POU4F2, FLYWCH2, CCDC7, ATP7A, FABP1,
NDUFAF6, MRPL34, TMSB4XP4, SOX30, COA3, ANO7L1, PIP4K2C, PLAGL1, OVOL2, TMEM125, TCEAL9, SGK3, WASH3P, DHX16, HNF1B, FCGRT, PEX16, SLC25A38, ZSWIM5, CLEC16A, RP11-404P21.8, RP11-26J3.4, PRRG2, ZFP64, MOCS1
